negative regulation of cell growth
Xenopus laevis, Gene Ontology annotations

Any process that stops, prevents, or reduces the frequency, rate, extent or direction of cell growth.

Identifier: GO:0030308
Synonyms: down regulation of cell growth; down-regulation of cell growth; downregulation of cell growth
Parent terms: is a regulation of cell growth; is a negative regulation of growth; is a negative regulation of cellular process
Regulates: negatively regulates cell growth
Child terms with annotated genes: negative regulation of collateral sprouting (1)
Aspect: biological process
Evidence codes: ISS sequence or structural similarity

Genes annotated directly (3):
- sh3bp4.S (SH3-domain binding protein 4 S homeolog): acts upstream of or within, ISS
- sh3bp4.L (SH3-domain binding protein 4 L homeolog): acts upstream of or within, ISS
- stk11.L (serine/threonine kinase 11 L homeolog): acts upstream of or within, ISS

Further genes annotated to more specific terms (1):
- fgf13.L (fibroblast growth factor 13 L homeolog)
